Set: GOBP_REGULATION_OF_ANAPHASE_PROMOTING_COMPLEX_DEPENDENT_CATABOLIC_PROCESS
Species: Homo sapiens
Database: MSigDB 2026.2.Hs, GO biological process
Description: regulation of anaphase-promoting complex-dependent catabolic process
Exact source: GO:1905784

Members (6):
- FZR1 (fizzy and cell division cycle 20 related 1)
- AKT1 (AKT serine/threonine kinase 1)
- CDK2 (cyclin dependent kinase 2)
- CDC20 (cell division cycle 20)
- CDC20B (cell division cycle 20B)
- PLK1 (polo like kinase 1)
